Organism: Homo sapiens
Source: DisGeNET, all sources
Class: Disease or Syndrome

Score below 0.1, mostly text-mined (61):
RNPC3, LSM2, HLA-DRB1, HLA-DRB4, SNRNP70, TRBV20OR9-2, RBM45, CD40LG, CDKN2A, COL17A1, CRP, DSG3, ERG, F8, FOS, CBLIF, HLA-DOA, HLA-DPB1, HLA-DQA1, HLA-DQB1, HLA-DRB3, HNRNPAB, HNRNPC, IFNA1, IFNA13,
IL2RA, IL6, IL10, IL12B, IL17A, IRF7, MPP1, MUC1, NCAM1, P4HB, PON1, PSMD12, PTBP1, S100A9, SFTPD, FSCN1, SNRPA, RO60, TRB, TNF, TNFRSF1A, CDR3, PIK3R3, HNRNPDL, CDK2AP2,
SUB1, BTG3, RPP14, POLG2, LAMTOR2, SF3B6, ENAH, NT5C1A, IL17F, H3P44, H3P8

Disease: Mixed Connective Tissue Disease
UMLS: C0026272
